Ovarian hyperstimulation syndrome
Homo sapiens, Orphanet rare diseases and associated genes

A rare non-malformative gynecological disease affecting pre-menopausal women usually following treatment with ovarian stimulating hormones, characterized by ovarian enlargement and, to varying degrees, shift of serum from the intravascular space to the third space, mainly into the peritoneal, pleural, and to a lesser extent to the pericardial cavities. Presenting symptoms include abdomen distention, pain, nausea, and vomiting. Severity ranges from mild to life-threatening and is complicated by increased risk of thrombosis, acute hepato-renal failure, acute respiratory distress syndrome, and ovarian torsion and rupture.

Identifier: ORPHA:64739
Parent terms: is a Rare genetic gynecological and obstetrical diseases; is a Rare non-malformative uterine adnexal disease

Associated genes (1):
- FSHR (follicle stimulating hormone receptor): major susceptibility factor, PMID:19573286 PMID:18248882
